EZH2_fibroblast of lung_hg19_1
Homo sapiens, Harmonizome dataset ENCODE Transcription Factor Binding Site Profiles

Set type: transcription factor binding site profile
Association: gene-transcription factor binding site profile associations by binding of transcription factor near transcription start site of gene in cell line
Measurement: transcription factor DNA-binding by ChIP-seq

Genes (2164):
RAMAC, CMTM8, ARL5B, CCDC136, ABCA17P, NIBAN1, VEGFD, APRT, CNR1, DPY19L2, CACNB4, C15orf61, ATP13A2, FBLN7, FBXW4, ACTN3, DNAH3, CHN1, CHKB, ARHGAP33, FGF20, IL40, ATP8B3, ANKAR, EXPH5,
COG6, ARHGAP4, CEP70, CCR7, CLXN, C4orf33, CEACAM4, ANOS1, CYP7B1, B2M, CTNNA1, CCDC24, CRYZL1, CRABP1, ABHD13, CHGA, EFR3B, EPCIP-AS1, CCNE1, DDX54, FCGR1CP, AKAP5, CDC14B, EVC, AMIGO3,
BAIAP2, FDXACB1, DIPK1B, PRMT2IP, CARD10, DOK4, EIF3K, ANKRD29, CACNB2, AQP11, ADM2, DPYS, AVP, ANKRD19P, CNNM2, AQP7, ATP1A1, CCDC73, CALB1, EPHX4, SACK1A, CADM4, DAB1, CYP2A6, ADCY3,
ARHGAP44, AFF3, CRH, AGPAT1, ABLIM1, CERS2, CHUK, CCNI, SHISAL2A, BEX4, NAXE, C6orf58, CPNE2, C1QTNF9, DERL3, DDX17, CCDC185, CEACAM8, DKC1, FMNL1, EYA1, CDX2, CA6, CLYBL, ATG7,
BLVRA, LMTK1, DCUN1D5, DDX25, APOC4, COL23A1, CHRD, FMC1, AMPD3, CALM2, DCBLD1, ACAA2, BTBD8, COX6A2, CCDC163, DSP, EML2, BFSP2, EMILIN3, BACE2, COA1, POPDC1, CIBAR1P2, DRC12, FKBP7,
ERP44, ACAP3, EXD3, C1orf210, ARHGAP24, CCDC170, COLEC11, ANAPC15, APOO, EPHB1, ADRA1A, ANKMY2, ARSA, ABCA2, ATXN7L3B, DZIP1L, CDH8, ACYP1, CNTNAP5, DNAAF1, ERCC8, ATAD3C, CCS, UTP4, CYYR1,
CCNP, COLEC12, CALHM3, DNASE1L2, ABHD5, AMHR2, ACP3, PHETA1, DPF1, ARHGEF2, ELMO1, FAM181B, CA11, CYSTM1, ATP5PB, DIAPH3, CEACAM5, ADIRF, AKAP8, CCL16, CYP2U1, ATP6V1B1, FBXL21P, FBXL4, CSNK2A2,
CCDC93, ANO7, ESD, FBXO38, CLRN1-AS1, ECE1, CCL28, CHD7, ANO10, EFHD1, ESPN, ADAMTS19, CCDC186, DCTN6, CLEC4F, EDARADD, ACSL3, CMTR1, ENTPD8, FAM24A, AJM1, EPS8, DPH6, ATPAF1, ATP6V1C2,
FAM177B, AADACL4, CD320, EFCC1, ASB15, BCL11A, COL25A1, CA8, E2F1, COL4A5, CD34, FAM193B, ANKK1, ARB2BP, DYRK2, ACTL6B, AKAP11, EREG, CENPU, ANKRD34B, ENTPD3, FAR1, CCDC39, AVPR1B, ADAM5,
COPA, C5orf52, EIF4B, ADAMTS3, CCL24, ACOX3, FAM24B-CUZD1, SACK1B, CPNE5, CDKL5, ELOVL5, AOX2P, BCL11B, CTNNAL1, FARSB, CA9, IFT38, BEST2, CSF3R, DMXL2, CD79A, CFAP74, CTF1, AKT1, C1orf87,
ANKRD33B, CD164L2, RLIG1, DDC, DXO, ARRDC1, CPAMD8, ETNK1, CCR4, C5AR1, DTNA, ACTR5, FAM120B, CENPP, ACCSL, CDIP1, CENPN, ATRNL1, ATP5MC2, EBP, ARHGEF28, CNIH2, ADGRL1, ARHGAP6, CNGA3,
DCHS2, CCDC85A, CDH3, ENTPD6, FHOD1, ATP2B2, CRYAA, CHL1, EXOSC3, C1QTNF12, CERS4, CYP2A13, ELP4, DAP3, APOA4, AOC4P, BHLHE22, BIRC3, DPH1, C22orf23, CPEB1, CIAO1, FBXO40, ELP2, DNAH11,
F2RL1, LINC02249, COL9A3, ANXA5, C2CD4B, FAM120A2P, AKR7A2, C9orf163, BNIP3L, CA5A, ACY1, CRIM1, CDC45, CACTIN-AS1, CCL17, CA3, ADAM33, C2orf81, CD207, CA7, ADCYAP1, FICD, DNAJC4, CBY3, ANKRD26P3,
C1GALT1, AS3MT, DEUP1, CSMD1, EN1, DOK5, CPAP, BCO2, EFR3A, APLN, CLMB, CCL19, AMOTL1, FBN3, C15orf40, FABP1, DCLK2, EHD1, BNC2, BEND5, FOXD4L3, FBXO41, CNKSR1, HDHD5, CYP2A7,
DSC3, DSE, FAM131C, BSCL2, ERC2, CHRNB4, CHSY3, C6orf132, EMC2, CFAP58, BTF3, INSYN2A, ERVMER34-1, CLEC14A, AHSG, AKAP12, CBX5, DKK3, CRB2, DUSP4, EGFEM1P, DBX2, AP5S1, ADIG, CAMP,
C1QTNF6, AZGP1P1, FAM153CP, CRBN, CCNJ, BSX, CFAP53, DRD4, ADAMTSL5, APCDD1, ANKIB1, CPEB4, CYTH3, AIM2, DNAJC17, DNAJB11, ARL10, B4GALNT3, CATSPERE, RIPOR3, CARD14, EMB, FOLR2, LINC03042, KPLCE,
COCH, C7orf25, CAMSAP1, ADCYAP1R1, BIN3, DBNDD2, CCIN, EPN3, ABCA5, DNAAF9, ACER2, RUMY2, CACNA2D3, ARHGAP22, CCDC177, FKBP15, CRYAB, CCDC171, EPOR, ANKRD17, FAHD1, CFAP119, COA7, DENND6B, DNAJB2,
COQ4, EMILIN2, CTNND2, AFAP1L1, CD7, EPB41L4A, EGR2, PRXL2A, ABCG8, CLVS1, ACTR8, COX16, BEST4, DRD1, DOC2B, C21orf91, CFD, DLEU7, AHCY, CDH6, CSPP1, CLSTN3, CYP2J2, FLJ22184, CCDC28B,
ARMC9, EIF3L, COL22A1, EPS8L1, BAIAP3, CHMP4C, CETN3, AOX1, C8orf48, ATP13A4, CEP170B, ERCC6L2, DCLRE1A, DOK7, CT62, C3orf70, BANF2, GPAT4, APTX, CDKL1, HPF1, C1QL1, C14orf39, FAM78B, CCNJL,
CASKIN1, BICDL2, ALDH1L1, CECR2, FAM133A, ASAP3, FITM1, C6orf62, DUSP21, CCNL2, FNDC4, ARHGAP20, EIF2S1, B3GAT2, ECT2L, AKTIP, ADIPOQ, ARMC3, CLDN3, DPF3, FAM163A, C22orf15, ALOX15P1, CDC37, CHCHD5,
C19orf38, DPM2, CFAP61, C7orf57, ADAMTS18, DDX39B, CLDN25, CAMSAP3, ATP2C1, CLEC3B, DNAJC14, BEX5, EID3, CD276, DOK1, ATP8A2, DNAJC2, ESRRG, ADGRB1, CHST5, EPHA7, EOMES, TMEM268, COQ10A, FAM184B,
DDB2, AFG3L2, ACOT12, CNPY1, ARHGEF19, DPP4, CRYGA, EIF3M, FAH, COL11A1, CACNA1B, FILIP1, BARX1, ERMP1, DENND5A, LRATD2, CCKBR, AASS, CDK9, C8orf33, BTG4, CADM2, DCAF8, CD37, DNAJC19,
B3GALT5, BIN2, TSLIG2, ESRRA, FLJ13224, CCL1, DHCR7, ANKRD20A8P, CYP2F1, CDH1, ARFGAP3, ABCG5, FBXO15, FANCE, CLTA, CIB3, CCDC87, ESPL1, FFAR3, ERBIN, ARHGEF37, COX4I2, MIGA2, PSMA3-AS1, BARHL2,
CMTR2, ANP32B, TOGARAM1, AP1S1, CXorf58, AKNAD1, ABHD12B, FLJ45079, CES1, CDO1, AKR7L, RTL8C, CPNE4, BLOC1S2, VPS35L, CD74, CSDC2, ELN, AMN, ADAMTS14, FGF1, CCDC50, CAPZA1, DNAH8, CD8A,
EWSR1, CR1, DNAJC5B, EBF3, DNLZ, EML5, BIVM, CPED1, CPNE8, SPMIP2, CNIH3, CDC27, COL1A2, ACKR3, CFAP95, TEX55, ATP8B5P, COL24A1, CDCA2, AP3S2, DES, CLDN4, BCL7C, EID2B, CLEC12B,
ABI1, ATP6V1D, CADPS, ADGRA3, RIPOR2, CSF2RA, MUCL3, ENO4, ADAMTS9-AS2, CCDC166, DNAH12, BDNF, DCTN2, ODAD2, CCDC106, ANKRD12, FBXO39, BCOR, BMS1, PHETA2, ARRB2, CXCL9, DAP, ABCB4, CCDC3,
CTXN3, ENOX1, CLPSL1, FEZF2, ARMCX4, FKBP1A, ARL14EP, AMER2, CCDC38, B3GNT5, CACNA1E, CD302, DMC1, ALDH3A2, CXCL3, ATP1B4, CRB3, CBX3P2, ENTPD3-AS1, FLJ41941, AK5, CFAP210, EIF1AY, AP1S2, ASZ1,
CC2D2B, CSTL1, AIF1L, FAM171A1, CROT, APOL4, C14orf132, MTNAP1, ACOX2, ACTBL2, CCDC88B, BICC1, GNAO1-AS1, ADCY9, COX6C, CRYBG1, CCT8, F5, CDCA4, ACTL7B, ATOH7, CARD9, B3GAT1, CMA1, CSNK1A1L,
FBLN5, CLPTM1, DUSP11, DUSP18, DBT, EID1, CFAP298, ANKMY1, ARPP19, CRHBP, FHIT, AAGAB, CHEK2P2, CCK, ALG13, DYDC1, CD200R1, AP3S1, VCF2, CHPT1, CATSPERG, EBF4, CSNK1A1, ANKRD18DP, CCDC66,
FAM135B, ATP5PF, CHD8, CNKSR2, BAMBI, CD1D, CCDC120, AARSD1, CADPS2, CLDN5, COL4A3, CLDN1, ATP5MC3, BANK1, COX6B2, A1CF, CNNM4, DGKH, TWNK, ABCB7, ESX1, GET3, EEPD1, CHST13, CKLF,
SPMIP4, DAO, ENTREP2, DISC1, C2CD5, ADGRD1, SACK1C, FER, CASC2, DDX52, CREG2, C1QL2, EFCAB12, CAMKK1, CD40, CTTNBP2, LRATD1, CCDC180, CCDC82, CPT1A, FBXO21, DAPP1, DEXI, ADAMTS9, CHMP3,
DOC2GP, EXOC3L2, CCDC124, CSDE1, CAV2, AGTR1, ACAA1, ACADL, CSHL1, ARHGEF16, CST7, CHRNA4, PEAK3, ALCAM, DNPH1, EPHA5, FANCM, DLGAP1, BLMH, DHX34, ADCY6, AKAP14, ALDH1A3, ECHDC2, CLGN,
CEACAM1, C10orf105, DOK2, DIS3L2, DCAF16, CCDC15, ADORA2B, CWC22, CLPSL2, CHST11, DTD2, C1orf122, CD2AP, AK4, CFAP221, ABLIM3, CCDC157, ALDH5A1, FAXDC2, C18orf54, SPATA46, ADGRF5, INKA1, C1orf198, CXADR,
FGF10, CLEC4GP1, CRTC1, FAM24B, EDA, BTC, CEBPG, CLUHP3, ANK3, ATP6V1A, DUSP28, CA5BP1, APOBEC3H, ALG3, CC2D1B, CCDC162P, FBXO16, ASB13, CACNG6, AFF2, BEGAIN, CPXM1, DTX3L, ATP6V1G2, CYLD,
CCDC61, DCAF4, CARINH, DUSP2, COG2, CACHD1, ADAM10, ABCA3, ARRDC4, ERAP2, DDX24, ARHGEF6, EBAG9, C11orf96, CDKL3, CRMA, AVPI1, FAM124A, BTBD7, CD47, CACNG1, DFFB, DKFZP434A062, DDX5, DEFB136,
FAM169BP, CYP26A1, BMP8A, C5orf24, ENPP1, AJUBA, ARC, ATP6V1C1, RIOX1, CIB2, ADM5, DOC2A, COMMD5, AGTPBP1, BTK, ABCD2, AIFM3, CHAF1A, CYP27A1, ETNPPL, ABCG2, ACP1, NICOL1, B4GALNT2, CYGB,
FAM76A, DPEP1, CBFB, ABCA7, DNMT3A, FLT3, CYP1A2, CER1, CNTN4, CBX7, DRG1, CXCL17, CHRDL2, COBL, DPM1, CPXM2, CIAO2A, DANCR, FYB2, CCDC112, BCDIN3D, ERICH4, ADCK5, COX17, DLX3,
C16orf82, CST6, CCDC71, TIMCC, ACOT4, ATP11A, ANK2, FGFR2, CYTL1, AHSA1, AVPR1A, SIRAL1, CPEB3, FFAR1, CDC25C, ETS1, C3orf36, ARHGDIG, SHISAL2B, ODAD3, CLEC11A, ADAMTS15, EPHA4, ARFGEF3, DCTPP1,
CINP, CTDSPL, CRYBB3, CES1P1, CGREF1, CACNG8, FAIM2, ARHGEF1, ASIC3, ELMOD2, BRK1, CHIC2, AGBL5, AVEN, ARHGAP1, FNDC5, ANKRD36BP2, CIMAP2, FNTB, EPX, EGFLAM, CD200, EPHX3, CPPED1, CD6,
ASH2L, F7, DEGS2, ACTR3, ARSJ, FIGN, CEP95, RADX, CPE, ATG2B, ADAMTS10, FBXO24, VSIR, ARTN, ESRP2, ELL3, RHEX, DCUN1D3, EYA2, PVALEF, ERO1B, CEP120, CXCL14, CLU, BST1,
CALM3, FLJ42351, BRICD5, CCDC80, DOK6, CEP44, FDXR, ADAM8, CARHSP1, CDK14, ELMOD3, FHOD3, SPRING1, CST9, SPATA31J1, NALF1, AKT2, ADH7, POLR1G, CRHR2, FHIP1B, PGGHG, C20orf141, INTS6L, CYP4F22,
B4GALNT4, CWF19L1, CCAR2, CNGA2, EDNRA, CHORDC1, CSNK1D, FBXO10, CNTN5, DNAJC5G, FLT1, ADRB1, EGLN3, CECR7, CDCA7L, ART5, ANXA3, CNTN1, CSRP3, CHMP4A, CAMK1D, FBLIM1, DOCK8-AS1, BBS7, CDC40,
EPHA6, EPHA3, RUMY1, DGCR5, CDK2, EIF4ENIF1, APOC3, EMX2, DLG2, CBLN2, CAMK2B, ERCC6, ELOVL4, ALDH4A1, CELSR3, C17orf107, ACOXL, EIF5A2, CIBAR2, ASGR2, CPT1C, ATP5F1B, ANKRD18A, DNAJC24, DACH2,
AGTRAP, SNHG28, ADA, ENDOV, CHST9, FAM149A, FHIP1A, ARHGEF7, C3orf49, CCL11, DDX18, FGF21, FBXO2, C20orf203, CITED2, CHP2, FOXB2, ANKLE1, C1orf50, BNC1, CEP43, AKR1E2, ENPP6, DBN1, ADORA2A-AS1,
GARIN3, ASCL4, VPS50, DIO3, DNAL4, CEBPZ, FOXE3, APBB2, DBX1, CCDC85B, DHX38, CFAP43, CYP17A1, CSPG5, DDX41, AOC3, ADAT2, ADCY1, PABIR1, ABHD14B, CD8B, CFAP90, LYLDT1, CCNA1, EEF1B2,
COL4A1, BAG1, DYDC2, FAM13A-AS1, CEP15, SLIRP-OT1, CLDN18, CHRNA7, GRK3, ANKRD50, DLEU1, FAM117A, CRACR2B, CD177, BRINP1, ASS1, CCT7, C1RL, ALOX5, DIPK2B, CNTLN, LRRC8C-DT, DDX46, ADD1, AQP5,
CNNM1, CDKL2, EMX2OS, DDIAS, DIABLO, CYP3A43, DENND5B, ARFIP1, EFNB2, EFCAB13, ENO2, CYB561D1, CAGE1, CMPK1, DROSHA, C22orf39, CACNA2D2, CCDC25, NHSL1-AS1, ASIC1, BCAR1, CALHM6, APOC4-APOC2, ANKRD35, BRD7,
CFAP68, CEP85, MICOS13, ENPP4, EIF3I, FAM184A, DAAM2, C6orf141, CYP2S1, CES3, BRSK2, CCNI2, DIRAS1, DDX31, DOCK9, DRC2, CCDC181, B3GNT6, CAMTA1, CNPY3, ALG2, CNEP1R1, ANAPC4, CCNF, FASTKD3,
FADD, FAM114A1, COPG1, C16orf46, CDH24, DBP, F8, ACAP2, CCDC110, DEPTOR, DMRT1, DHRS7, CYB5D1, FBXO27, DDIT4L, ADGRA1, FHL1, DARS1, DYNC1I1, ANTXR1, COMTD1, DEPDC5, CHAD, CKAP2, CASQ2,
ANKDD1A, GARIN1B, ERBB3, ASTN2, ALG1L2, CORO2A, FAM241A, FNDC1, CSPG4, AQP12B, CROCC, APOF, ARMC10, CHMP5, CDK18, FKBP1A-SDCBP2, CEP104, DNAH7, RBIS, ANKRD1, FLJ33534, CKB, RMP64, ADAP2, ESYT3,
FCN3, DOCK6, APLP2, DDB1, ELF3, CYCS, BID, CATSPER1, ASB1, FAM43B, ADRA2C, ABAT, ARHGAP5-AS1, C1QTNF1, B3GNT1, DLG5, ARGLU1, CIDEC, AAR2, DNAAF3, CEP192, CALHM4, AJAP1, DOCK1, CPN1,
CCDC122, ACSS2, DNMT3B, FLJ36000, C5orf22, BHLHA9, AXL, AMMECR1, CHTF8, EPPIN-WFDC6, EPHB6, CFAP69, FAM171B, ARHGEF4, BCL2, CHGB, ACSL6, FERD3L, CDX4, BTN2A1, BOLL, DDX3Y, CCM2, FAM13A, EXO5,
ATP9A, CAPN8, CLIP1, CKLF-CMTM1, BCAM, ABI3, ANKRD13B, CMTM3, CR1L, BTBD9, ANO2, DHX29, BICDL3P, CD300A, COPS5, EGFL6, AGO1, FABP12, CDK5RAP3, BPGM, AFP, CBARP, ALDH6A1, CHST7, ALKBH3,
CCDC134, DPY19L1, AKAIN1, EXOC8, CHST8, CDYL2, C1QL3, CKAP4, C10orf95, DOCK5, CDHR5, DOCK10, CHCHD6, BCAS1, DCAF4L1, ANKRD45, FBXL6, DCUN1D1, ANKRD27, CEACAM19, ADRB2, ADM, EPB41L3, CPLX3, ADAMTS5,
ADCY8, APP, HYCC2, BLOC1S6, C1RL-AS1, BICDL1, FAM219B, CDKN1B, TASOR2, RUMY4, CA5B, CXCL8, ADAMTS16, DNTTIP2, CFAP52, ABO, CLUL1, EXTL3, BHMT, CFAP44, AHSA2P, C12orf57, EHBP1, DACT3, DNAJC6,
FCHO1, CCDC88C, C8orf44, EPCIP, BDH1, ENG, AUP1, AGMAT, DGKK, COL18A1, ATP5ME, COA8, CCDC85C, CDKN2A-AS1, FGFBP3, ARMC7, ATP1A1-AS1, CDK5R2, CAMK2N2, COQ2, CYP51A1, FIBIN, CEP78, CLSTN2, ARMCX3,
CALR, CACNA1G, LINC02915, CHM, CLEC10A, DLL1, COMP, ABCC5, ABCC8, DHRS7B, ARHGAP36, HIKESHI, EOLA1, ADRA1D, DGKI, ADGRG2, CTXN2, FANCI, AIMP1, ALKAL1, CASC15, CTSK, DKK4, CYTIP, C2CD4C,
DYNC1LI2, CXCL5, CADM3, CAB39, ELK1, APOB, BMP3, ABCC4, CMKLR1, ESF1, ERLEC1, GPAT3, COX18, EVI5, ACVR2B, APOL3, CDHR4, TMEM121B, DNAJC15, QNG1, FAM13B, CD38, FGFR3, BRSK1, GASK1A,
FBLL1, COL4A2, EIF1AD, FDFT1, CA14, AXIN1, CHD1L, ACAP1, DMP1, CARTPT, CYP3A5, CHST6, FGF9, C2orf66, COXFA4L3, DLL4, CES5AP1, AGR2, COL6A5, EML6, CEBPE, CCDC142, ARMCX5, ARFGEF2, BABAM1,
HDHD5-AS1, BCL2L14, CD72, TMEM132E-DT, CTSF, FMNL2, ADORA2A, F11R, CRADD, C1orf21, C16orf89, ARMH1, ADAMTSL4, EME1, DHDH, C22orf31, CTPS2, CADM1, ACTA1, CBX2, AHDC1, EXOC1, CYB5R1, CPA4, ARHGAP18,
CALHM5, CREB1, BAD, ALS2, EXOSC9, CX3CL1, DDHD1, DSG2, ARHGEF26, BAIAP2L1, ATP2C2, AUTS2, ECRG4, AMZ1, FFAR2, FKBP11, C1orf226, BZW2, DIO1, FCER2, FAM89A, CCDC8, AOC2, CLASP1, CTH,
DHRS4, FBXL13, ALKAL2, ANXA7, CD24, EMBP1, C12orf42, CRYL1, CORO1A, CELA1, CHRNA5, CHST12, EPM2AIP1, ADCY2, ARRDC3, ADAMTS7, FGA, ATG101, SHFL, C8orf34, ANKS1B, PZP2P, ANKRD6, DNALI1, ARHGEF10L,
DGCR6, BIK, CD99L2, DDX19A, CD3E, EVA1C, ADRA2B, ANKRD31, DOCK3, CAPS2, ERRFI1, ASAH1, BCL6B, ADGRV1, CMTM4, CLEC4G, FITM2, APBA1, ACVR2A, CCDC178, ARHGAP30, ADGRG6, CREB3L3, FKTN, EGFR,
ARHGEF11, FKBP1B, EDC4, B3GNT7, FLT4, ATXN7L1, BTF3L4, OTULINL, FLRT3, C9, CD19, EDIL3, AMER3, CTBS, DHH, CPA2, DMAC2L, EP300, CXCL11, CLEC9A, CDH2, FGF3, JHY, ATCAY, APBB1,
BPTF, DCLK1, CGN, CD79B, CLDN19, ARHGEF26-AS1, DDIT3, AKR7A3, ELAVL4, CCDC169, ASPG, COQ10B, FAM47E-STBD1, EFHC2, CHDH, BTG3, CBLN3, CLDN7, ANKRD13A, EXOSC7, DDX1, EFNA2, CERS1, FLJ40194, AK1,
AZIN1, DKK2, B3GNT3, ELAVL3, CERCAM, FAM107A, COA5, ESYT1, DUSP14, CALCOCO2, CHRNA3, CALCA, CHN2, AGAP1, AGPS, ANKRD42, ADAM23, DIP2A, DLK2, ARAP2, DLG3, EMC9, ACTN2, FBN2, DPY19L2P4,
ALG1L1P, BBLN, CNBD2, ANKRD9, BRD4, CDR2, ATG14, ANKRD28, DENND10, ACP5, CSMD3, DNAH6, ACSS3, CYP1A1, IHO1, FAM169A, AXIN2, ASTE1, CALML6, DEFB124, CLDN9, CYP2E1, ADSL, ESM1, TRAPPC14,
CCN1, CASP2, COL4A4, FOXA3, BCL2L10, BTN1A1, FMN2, CD160, C11orf87, BAG5, CPT2, CALML3, ARMCX5-GPRASP2, PAX6-AS1, AZIN2, EPB41L4A-AS1, DPYSL3, E2F2, PLEKHG7, ENTREP1, ATP6V0C, ARHGAP5, AP1M2, FETUB, TAFA4,
CHRNE, DLC1, REX1BD, DHRS2, BEX2, BRF1, CDC14A, DDX23, CD55, AHSP, ERH, C19orf48P, ALDH3B2, DIXDC1, ACVR1, FLVCR2, CDK8, CABP4, C2orf69, ANGPT2, DEFB132, ADAM22, CXCR4, EYA4, ABTB2,
ARID3B, EGF, WDCP, DDIT4, DAPL1, COX5B, CKM, CDK16, FAM131B, ACADSB, BMAL1, ARHGEF33, CLVS2, ANO3, DCC, BRD1, CNFN, APBB1IP, RIPOR1, CLDN11, CXCR2P1, ADORA3, CA2, CCDC63, ADAMTSL3,
CACNA1A, EMC3, AGPAT3, ALKBH1, DSTYK, CYP7A1, DNM3, COPG2, C8orf44-SGK3, A4GNT, DCAF13, CLEC1A, ADCY4, DMRTA1, FAM221B, ALG5, TAFA2, ALDH1A2, DMRTA2, AHR, CHST10, FANCL, AGBL4, ABHD14A-ACY1, ACOT7,
BZW1, DENND1C, CD3G, COMMD3, CCDC78, CITED1, CLTCL1, ELOVL2, COL19A1, DPP3, C17orf58, EXOC7, CFAP70, CORIN, CAMK1, EPC2, ASF1B, ARMC5, ANO1, CFAP276, ARSI, DACH1, DOCK8, ADAMTSL1, COPS7A,
FECH, CCSER1, DRD2, CLRN1, FKBP3, ACVR1C, CLIP2, CD14, CMBL, ADD2, FAM201A, CPVL, FLJ44511, ALX1, CLDN2, CDK2AP2, BRPF1, C1R, A4GALT, ADAMTS20, COL5A3, CIZ1, BACH2, B3GALNT1, ARPC1A,
C3orf22, CHRNA2, CD2BP2, ADAP1, SHLD2, ARMH4, COL14A1, ANO4, DIPK2A, COL5A1, PHAF1, DHX35, CHD5, CHCHD7, ADAM30, CAMKV, CLEC7A, DNAJC30, ARID4A, CGNL1, DTX1, ANO5, DIRAS2, C17orf75, ATP2A3,
TAFA5, CPNE9, CIDEA, TENT5B, FOS, BCRP2, CLRN2, DBNL, CCNDBP1, FIS1, APC, FBXO44, CCT6B, B3GNT4, BCAT1, ASPDH, ANO9, CDC42EP5, DTX4, FMO5, CLTB, ZNF22-AS1, FMR1, EAF1, CHMP1B,
PAK6-AS1, BDNF-AS, ERBB2, ALKBH2, ATP9B, ATOH8, ADRB3, ASXL3, ANGPT1, ERBB4, FAM222A, CGRRF1, CHKB-CPT1B, CALCB, C12orf56, CAPRIN2, ARAP3, ACAD10, ELP6, FCN2, BANF1, CDC42EP1, ADARB2, CMC2, ELANE,
AFAP1, CFTR, CFAP36, ENTPD4, CYP4F11, CA13, DYSF, ERI3, CXCR5, CCDC169-SOHLH2, ABHD14A, POPDC1-AS1, AQP8, ARL5C, CCDC88A, DLEC1, CLEC2L, ZFTA, RNF32-DT, DRD5, EIF1, MEIOC, C2orf15, AIFM2, DCAF12,
EFCAB11, FGF23, CAMKMT, FAN1, CYP39A1, ALDOB, CPNE1, AQP1, CMPK2, CELSR1, DAPK1, CAPSL, CGB7, CLN8, EPPIN, FAM3B, ATL2, C10orf55, ADGRG7, CMTM2, CAMK4, ABCB6, AMDHD1, ECE2, AQP10,
EVPLL, CHST4, EPHB4, CD4, CCDC89, FBP1, CHST1, ADGRB3, CTDSP1, CLC, ETV1, CCN2, ACP4, ACSL1, ERICH3, CHAC1, EMC7, NAXD, CAPNS2, DNAI2, EIF4A2, CCDC42, DEFB128, CCDC149, FARP1,
FAM167B, AARD, ABCC13, FNBP1L, DGUOK, ETS2, CCDC68, ELMOD1, FBXO3, FAT4, ALMS1P1, ADAM12, CAB39L, CLSTN1, DPEP3, ATAD2, AIP, ARIH1, CYB5R4, DUSP19, TENT5C, FABP3, MIR646HG, DSCAM, DIPK1C,
AIRE, ACTB, C10orf88, ATP2B4, CHIC1, CFL1, CASD1, AKAP17A, ADAMTS17, COMMD6, ARHGAP8, DUSP8, AGO3, CREBZF, CDCA7, BRAP, BARHL1, HOATZ, FIMP1, FAM187B, DECR1, CIMIP5, BLVRB, COPS4, ACSM3,
CCNT1, FAM20A, DCDC1, FOXF1, ARHGEF3, BOC, FBXO8, CRYBB2P1, TEX44, AZGP1, CRYGD, ALX3, ADH5, ATG12, ANKRD18B, DGKD, ALOX15, CMYA5, FIGLA, ATP5F1EP2, FGD3, ARL4A, ASMT, B3GALT5-AS1, DBNDD1,
EIF2S3, ACBD6, ATL1, FAM174B, CNIH4, CASR, DRAXIN, ASB3, EDEM3, EPCAM, DSCAML1, CISD3, CEP19, ECHDC1, EMID1, TCIM, ACTG1, DHX8, CYP2R1, EFEMP1, ANKRD34C, FAM151A, NKAPD1, ABHD17A, CXCL2,
CD44, DNAJB6, VCF1, DENND10P1, CXCL10, BMP8B, FAM13C, BMPR1B, AHNAK2, COL26A1, FAM53C, CAP1, CTNNA3, CRX, COL4A6, AP3M2, ANPEP, COMMD3-BMI1, CAND2, EAF2, FOXI3, ADAM11, EBI3, BMP4, ASPSCR1,
FAM81A, DPYSL5, CALCR, DTNB, CALU, FAM162B, CYB561, FGD1, ERICH5, CCND3, ATN1, DSCR10, FARSA, FOXI2, FAM110C, SPATA31H1, CTNNB1, CTSV, CPT1B, ASRGL1, APOA2, EVI5L, FASTKD2, EPSTI1, JAML,
AK7, ENTPD7, CRIP1, ECEL1, FBXO33, CSTF2T, CYC1, DUSP26, ADH1B, CRNKL1, CSTA, APOE, BEND4, CBLL1, DPM3, ACTMAP, EPO, CXorf38, ADGRE3, APLP1, AGFG2, CUX2, ERCC5, SINHCAF, BRI3BP,
EIF4H, CA10, EXO1, DHRS4-AS1, CYP1B1, CNOT1, ATP2B3, CAMK2D, B4GALT6, ARL9, ACY3, CRELD2, DCTN4, CCDC107
